type II activin receptor binding
Danio rerio, Gene Ontology annotations

Binding to a type II activin receptor.

Identifier: GO:0070699
Parent terms: is a activin receptor binding
Aspect: molecular function
Evidence codes: IBA biological aspect of ancestor

Genes annotated directly (1):
- magi2a (membrane associated guanylate kinase, WW and PDZ domain containing 2a): enables, IBA
